Organism: Homo sapiens
Source: KEA3, GTEx.coexp library
Content: genes co-expressed with the kinase across GTEx samples

Co-expressed genes (300):
ADGRF3, AICDA, ALG10, ALG10B, ANAPC1, ANKRD33B, AP1S3, AP3S1, APELA, APOBEC3H, ASF1B, ATAD5, B3GNT2, BCAS4, BEND4, BFSP2, BLNK, BORA, BRCA1, BRCA2, BRIP1, BTLA, BUB1, BUB1B, C12orf75,
C4orf46, C5orf34, CATSPER2P1, CCDC138, CCR7, CCR8, CCT8, CD226, CD40, CD48, CD70, CD80, CDC25A, CDCA5, CDCA8, CENPH, CENPM, CEP152, CEP72, CFAP97, CHEK1, CIP2A, CLEC17A, CLECL1, CLNK,
CSTF3-DT, DEPDC1B, DLGAP4-AS1, DNAJC9-AS1, DTL, E2F7, EAF2, EBI3, EDRF1-AS1, EED, EGOT, EME1, EML2-AS1, ENO1, ENTPD1, ENTPD1-AS1, ESCO2, EXO1, FAM111B, FAM215A, FANCD2, FANCI, FANCM, FBXO16, FBXO43,
FCER2, FCRL4, FCRL5, FCRLA, FHL5, FIRRM, GCSAM, GINS1, GINS2, GLYATL1B, GPR15, GPR55, GPR63, GSTCD, GUSBP2, GUSBP5, HASPIN, HELLS, HESX1, HMMR, HMSD, IFI44L, IFIH1, IFNA2, IFNG-AS1,
IKZF2, IKZF3, IL12B, IL21R, IL23R, IL4I1, IL9R, ILDR1, INTS7, IQCB1, IRF4, ITGA4, KCNQ5-IT1, KIF15, KIF18A, KIF20B, KIF2A, KIFC1, KNTC1, LACTB2-AS1, LGALS14, LINC00158, LINC00471, LINC00996, LINC01033,
LINC01056, LINC01058, LINC01107, LINC01139, LINC01258, LINC01307, LINC01572, LINC01694, LINC01707, LINC01732, LINC01749, LINC01758, LINC01806, LINC02523, LINC02539, LINC02579, LINC02909, LNPEP, LPXN, LRBA, LRP8-DT, LTA, LY75, MAD2L1, MASTL,
MCM2, MCOLN2, MIR155HG, MIR3142HG, MIR34AHG, MIR3681HG, MIR5195, MKI67, MMS22L, MND1, MNX1-AS1, MTDH, MTFR2, MTMR8, MYBL2, MYO3A, NCAPD2, NCAPG, NCAPH, NCOA3, NEK8, NEUROG2, NPM1, NSMCE3, NUP205,
NUP210, NUP62, NUSAP1, OAS2, OAS3, OR2G6, OR2T10, OR2T3, OR2T5, OR6S1, ORC1, ORC6, OSTN-AS1, P2RX1, P2RY10, PAICS, PAX5, PCNA, PI4K2B, PIF1, PIK3CD-AS2, PLK4, PMAIP1, PNOC, POLH,
POLK, POLQ, POT1, POU2AF1, PPAT, PTTG1, PURPL, RAB3GAP2, RAD51, RAD51AP1, RAD54B, RAD54L, RAN, RBM26-AS1, RBM27, RFC3, RFX3-DT, RGS5, RHNO1, RMI2, RNGTT, RORA-AS1, RPA3, RUMY2, RUMY4,
SART3, SASS6, SCARNA9, SCAT1, SEMA7A, SGO1, SKA1, SLAMF1, SLAMF7, SLX4IP, SMARCC1, SMC2, SNHG31, SPN, STAP1, STAT1, STIL, STX18-AS1, SUZ12, TASOR, TCEA1, TCF3, TCL1A, TDP1, TEC,
TEX9, TIFA, TIPIN, TLK1, TLR10, TLR7, TMA16, TMEM131L, TMEM181, TMEM277P, TNF, TNFAIP8, TNFRSF13B, TNFRSF17, TNFRSF8, TNFSF11, TNFSF9, TOPBP1, TRAF1, TRAIP, TRIM61, TSPAN33, TTC41P, TTF2, TYMS,
UBL7-DT, UBR5, USP37, VASH2, VRK1, WDFY4, WDHD1, WDR54, WNT10A, XRCC2, XRCC5, XXYLT1-AS2, ZBTB32, ZCCHC7, ZNF292, ZNF318, ZNF570, ZNF573, ZNF625, ZNF724, ZNF878, ZNF891, ZRANB2-DT, ZWINT, ZYG11A

Kinase: MYO3B (myosin IIIB)
